Organism: Homo sapiens
Source: miEAA, GO Annotations indirect mature

microRNAs (451):
hsa-miR-31-3p, hsa-miR-8054, hsa-miR-548bb-5p, hsa-miR-491-3p, hsa-miR-4314, hsa-miR-26b-5p, hsa-miR-553, hsa-miR-5010-5p, hsa-miR-193b-5p, hsa-miR-5006-3p, hsa-miR-4795-3p, hsa-miR-4721, hsa-miR-6777-5p, hsa-miR-362-3p, hsa-miR-1303, hsa-miR-6769b-5p, hsa-miR-6798-5p, hsa-miR-1270, hsa-miR-3690, hsa-miR-4722-5p, hsa-miR-3942-5p, hsa-miR-1207-5p, hsa-miR-3120-3p, hsa-miR-125b-5p, hsa-miR-506-5p,
hsa-miR-1299, hsa-miR-7-2-3p, hsa-miR-221-3p, hsa-miR-6889-5p, hsa-miR-6511b-5p, hsa-miR-658, hsa-miR-5189-3p, hsa-miR-4673, hsa-miR-4776-5p, hsa-miR-21-5p, hsa-miR-4763-3p, hsa-miR-548d-5p, hsa-miR-497-5p, hsa-miR-6751-5p, hsa-miR-148b-3p, hsa-miR-623, hsa-miR-6783-3p, hsa-miR-6754-3p, hsa-miR-18a-5p, hsa-miR-4699-3p, hsa-miR-6742-3p, hsa-miR-372-5p, hsa-miR-6758-5p, hsa-miR-670-3p, hsa-miR-4716-3p,
hsa-miR-6130, hsa-miR-4747-5p, hsa-miR-1909-3p, hsa-miR-505-5p, hsa-miR-496, hsa-miR-1255a, hsa-miR-92a-2-5p, hsa-miR-548t-5p, hsa-miR-466, hsa-miR-302c-5p, hsa-miR-6506-5p, hsa-miR-6510-5p, hsa-miR-3667-3p, hsa-miR-6132, hsa-miR-6804-5p, hsa-miR-4308, hsa-miR-548c-5p, hsa-miR-548h-5p, hsa-miR-5698, hsa-miR-3651, hsa-miR-424-5p, hsa-miR-382-3p, hsa-miR-4441, hsa-miR-4735-3p, hsa-miR-374b-3p,
hsa-miR-548av-5p, hsa-miR-7111-5p, hsa-miR-6074, hsa-miR-6856-5p, hsa-miR-6785-5p, hsa-miR-6719-3p, hsa-miR-5187-5p, hsa-miR-92a-1-5p, hsa-miR-6739-5p, hsa-miR-4666a-5p, hsa-miR-548j-5p, hsa-miR-504-5p, hsa-miR-4271, hsa-miR-3125, hsa-miR-4279, hsa-miR-616-5p, hsa-miR-4653-5p, hsa-miR-4766-3p, hsa-miR-7109-5p, hsa-miR-4646-5p, hsa-miR-3664-5p, hsa-miR-3908, hsa-miR-6800-3p, hsa-miR-1193, hsa-miR-3691-3p,
hsa-miR-4730, hsa-miR-4495, hsa-miR-95-5p, hsa-miR-30a-5p, hsa-miR-1207-3p, hsa-miR-4256, hsa-miR-34c-3p, hsa-miR-877-3p, hsa-miR-6721-5p, hsa-miR-4710, hsa-miR-16-2-3p, hsa-miR-548au-5p, hsa-miR-6730-3p, hsa-miR-3934-5p, hsa-miR-6769a-5p, hsa-miR-6820-5p, hsa-miR-124-3p, hsa-miR-484, hsa-miR-548ak, hsa-miR-4665-5p, hsa-miR-939-3p, hsa-miR-149-5p, hsa-miR-495-3p, hsa-miR-32-5p, hsa-miR-195-3p,
hsa-miR-433-5p, hsa-miR-483-5p, hsa-miR-6822-5p, hsa-miR-4716-5p, hsa-miR-15a-5p, hsa-miR-6856-3p, hsa-miR-6811-5p, hsa-miR-192-5p, hsa-miR-1286, hsa-miR-6837-3p, hsa-miR-4725-3p, hsa-miR-4319, hsa-miR-671-5p, hsa-miR-320b, hsa-miR-132-3p, hsa-let-7b-5p, hsa-miR-204-3p, hsa-miR-6133, hsa-miR-548ad-5p, hsa-miR-625-5p, hsa-miR-218-5p, hsa-miR-3619-5p, hsa-miR-8063, hsa-miR-107, hsa-miR-7162-5p,
hsa-miR-6076, hsa-miR-371a-5p, hsa-miR-4525, hsa-miR-4667-5p, hsa-miR-892c-5p, hsa-miR-590-5p, hsa-miR-3150a-3p, hsa-miR-324-5p, hsa-miR-548ar-5p, hsa-miR-125a-5p, hsa-miR-2277-3p, hsa-miR-1249-5p, hsa-miR-3918, hsa-miR-3663-5p, hsa-miR-184, hsa-miR-548c-3p, hsa-miR-6852-5p, hsa-miR-3613-3p, hsa-miR-6129, hsa-miR-939-5p, hsa-miR-8485, hsa-miR-525-5p, hsa-miR-542-5p, hsa-miR-411-5p, hsa-miR-6869-5p,
hsa-miR-5582-5p, hsa-miR-2115-5p, hsa-miR-520a-3p, hsa-miR-670-5p, hsa-miR-5700, hsa-miR-6755-3p, hsa-miR-4690-3p, hsa-miR-6780b-5p, hsa-miR-5196-5p, hsa-miR-4755-5p, hsa-miR-3921, hsa-miR-548ap-5p, hsa-miR-874-3p, hsa-miR-15b-5p, hsa-miR-4668-5p, hsa-miR-6769b-3p, hsa-miR-548ay-5p, hsa-miR-605-3p, hsa-miR-7160-5p, hsa-miR-4487, hsa-miR-6792-5p, hsa-miR-548a-5p, hsa-miR-145-3p, hsa-miR-141-5p, hsa-miR-3686,
hsa-miR-6803-5p, hsa-miR-1248, hsa-miR-6794-5p, hsa-miR-664a-5p, hsa-miR-6825-5p, hsa-miR-412-3p, hsa-miR-548p, hsa-miR-559, hsa-miR-4756-5p, hsa-miR-619-5p, hsa-miR-1252-5p, hsa-miR-103a-3p, hsa-miR-802, hsa-miR-4728-5p, hsa-miR-185-5p, hsa-miR-576-5p, hsa-miR-541-3p, hsa-miR-5192, hsa-miR-516b-3p, hsa-miR-4794, hsa-miR-652-3p, hsa-miR-548ah-5p, hsa-miR-1343-5p, hsa-miR-125a-3p, hsa-miR-4509,
hsa-miR-25-3p, hsa-miR-548i, hsa-miR-3912-5p, hsa-miR-1226-5p, hsa-miR-1468-3p, hsa-miR-5692a, hsa-miR-4640-5p, hsa-miR-4744, hsa-miR-4507, hsa-miR-181b-2-3p, hsa-miR-548ab, hsa-miR-4270, hsa-miR-378a-5p, hsa-miR-548v, hsa-miR-654-5p, hsa-miR-3183, hsa-miR-4723-3p, hsa-miR-5584-5p, hsa-miR-548k, hsa-miR-6843-3p, hsa-miR-18a-3p, hsa-miR-4448, hsa-miR-1253, hsa-miR-3671, hsa-miR-99a-5p,
hsa-miR-376a-3p, hsa-miR-4662a-5p, hsa-miR-6131, hsa-miR-4723-5p, hsa-miR-1976, hsa-miR-223-5p, hsa-miR-4703-5p, hsa-miR-548w, hsa-miR-6731-5p, hsa-miR-33a-5p, hsa-miR-513b-5p, hsa-miR-6832-5p, hsa-miR-6873-5p, hsa-miR-1321, hsa-miR-1277-5p, hsa-miR-4722-3p, hsa-miR-6887-5p, hsa-miR-548f-5p, hsa-miR-5688, hsa-miR-214-3p, hsa-miR-3144-5p, hsa-miR-8064, hsa-miR-204-5p, hsa-miR-18b-5p, hsa-miR-6878-5p,
hsa-miR-6793-5p, hsa-miR-3649, hsa-miR-510-3p, hsa-miR-602, hsa-miR-373-5p, hsa-miR-516a-3p, hsa-miR-1298-3p, hsa-miR-3157-3p, hsa-miR-1236-3p, hsa-miR-548n, hsa-miR-5002-5p, hsa-miR-761, hsa-let-7a-5p, hsa-miR-6722-3p, hsa-miR-548x-5p, hsa-miR-3616-3p, hsa-miR-6868-3p, hsa-miR-944, hsa-miR-3121-3p, hsa-miR-627-5p, hsa-miR-3149, hsa-miR-33b-5p, hsa-miR-548am-5p, hsa-miR-4803, hsa-miR-4643,
hsa-miR-16-5p, hsa-miR-520a-5p, hsa-miR-6734-3p, hsa-miR-4739, hsa-miR-6870-5p, hsa-miR-6841-3p, hsa-miR-4522, hsa-miR-4306, hsa-miR-3153, hsa-miR-3192-5p, hsa-miR-548y, hsa-miR-548e-5p, hsa-miR-7160-3p, hsa-miR-583, hsa-miR-3620-3p, hsa-miR-6770-5p, hsa-miR-526b-5p, hsa-miR-3064-5p, hsa-miR-152-3p, hsa-miR-6859-5p, hsa-miR-3916, hsa-miR-6125, hsa-miR-6823-5p, hsa-miR-548o-5p, hsa-miR-215-5p,
hsa-miR-524-5p, hsa-miR-222-3p, hsa-miR-6836-5p, hsa-miR-2054, hsa-miR-520d-5p, hsa-miR-296-3p, hsa-miR-4732-3p, hsa-miR-3910, hsa-miR-5193, hsa-miR-4645-5p, hsa-miR-4785, hsa-miR-4510, hsa-miR-10b-3p, hsa-miR-6883-5p, hsa-miR-5681a, hsa-miR-6077, hsa-miR-3619-3p, hsa-miR-8055, hsa-miR-620, hsa-miR-6733-5p, hsa-miR-6127, hsa-miR-4524a-3p, hsa-miR-6895-5p, hsa-miR-4778-5p, hsa-miR-4719,
hsa-miR-3182, hsa-miR-3173-3p, hsa-miR-320e, hsa-miR-4644, hsa-miR-6781-5p, hsa-miR-3175, hsa-miR-6797-5p, hsa-miR-548g-5p, hsa-miR-3660, hsa-miR-8081, hsa-miR-205-3p, hsa-miR-5094, hsa-miR-548ae-5p, hsa-miR-6747-3p, hsa-miR-7-1-3p, hsa-miR-335-5p, hsa-miR-3609, hsa-miR-1244, hsa-miR-195-5p, hsa-miR-6765-5p, hsa-miR-345-3p, hsa-miR-371b-5p, hsa-miR-6821-3p, hsa-miR-548as-5p, hsa-miR-548aw,
hsa-miR-329-3p, hsa-miR-873-5p, hsa-miR-4714-5p, hsa-miR-6763-5p, hsa-miR-764, hsa-miR-8089, hsa-miR-937-5p, hsa-miR-148a-3p, hsa-miR-548aq-5p, hsa-miR-7845-5p, hsa-miR-6838-5p, hsa-miR-498-5p, hsa-miR-4799-5p, hsa-miR-126-5p, hsa-miR-4328, hsa-miR-548an, hsa-miR-198, hsa-miR-4668-3p, hsa-miR-4526, hsa-miR-6795-5p, hsa-miR-548l, hsa-miR-6797-3p, hsa-miR-4531, hsa-miR-6861-3p, hsa-miR-92b-5p,
hsa-miR-6504-5p, hsa-let-7e-5p, hsa-miR-1237-3p, hsa-miR-6832-3p, hsa-miR-25-5p, hsa-miR-5685, hsa-miR-6827-5p, hsa-miR-765, hsa-miR-197-3p, hsa-miR-4420, hsa-miR-548b-5p, hsa-miR-578, hsa-miR-211-3p, hsa-miR-149-3p, hsa-miR-6848-3p, hsa-miR-1343-3p, hsa-miR-6515-3p, hsa-miR-4263, hsa-miR-548aj-5p, hsa-miR-1275, hsa-miR-6727-3p, hsa-miR-3680-3p, hsa-miR-6826-3p, hsa-miR-6777-3p, hsa-miR-100-5p,
hsa-miR-548az-5p, hsa-miR-211-5p, hsa-miR-4726-5p, hsa-miR-3197, hsa-miR-187-5p, hsa-miR-4533, hsa-miR-3133, hsa-miR-30d-5p, hsa-miR-6891-5p, hsa-miR-651-3p, hsa-miR-1911-5p, hsa-miR-181b-3p, hsa-miR-4700-5p, hsa-miR-320a-3p, hsa-miR-646, hsa-miR-607, hsa-miR-1255b-5p, hsa-miR-4779, hsa-miR-6754-5p, hsa-miR-4682, hsa-miR-3940-5p, hsa-miR-6165, hsa-miR-6750-5p, hsa-miR-8085, hsa-miR-186-5p,
hsa-miR-3148

microRNA set: negative regulation of amyloid precursor protein biosynthetic process (GO:0042985)
